familial hemiplegic migraine 1
Saccharomyces cerevisiae S288C, Alliance of Genome Resources disease annotations

A familial hemiplegic migraine that is commonly associated with cerebellar degeneration and has material basis in heterozygous mutation in CACNA1A on 19p13.

Identifier: DOID:0111181
Synonyms: familial hemiplegic migraine 1 with progressive cerebellar ataxia; familial hemiplegic migraine1 with progressive cerebellar ataxia; Familial Hemiplegic Migraine, Type 1; FHM; FHM1; MHP1
Parent terms: is a cerebellar ataxia; is a familial hemiplegic migraine
Evidence codes: IEA electronic annotation

Associated genes (1):
- CCH1 (calcium channel protein CCH1): implicated via orthology, IEA based on cac (Dme)
